GO term: NAD+ binding
Species: Xenopus tropicalis
Database: Gene Ontology annotations
Description: Binding to the oxidized form, NAD, of nicotinamide adenine dinucleotide, a coenzyme involved in many redox and biosynthetic reactions.
Identifier: GO:0070403
Synonyms: NAD (oxidized) binding; oxidized NAD binding; oxidized nicotinamide adenine dinucleotide binding
Parent terms: is a anion binding; is a NAD binding
Aspect: molecular function
Evidence codes: IBA biological aspect of ancestor; IEA electronic annotation; ISS sequence or structural similarity

Genes annotated directly (2):
- sirt5 (sirtuin 5): enables, IEA; ISS
- uxs1 (UDP-glucuronate decarboxylase 1): enables, IEA; IBA

Genes annotated directly: enables, IEA (11):
sirt4, sirt6, sirt2, sirt3, hadh, ehhadh, hadha, sirt7, sirt3.2, sirt1, cryl1
